Organism: Homo sapiens
Source: miEAA, GO Annotations indirect mature

microRNAs (1):
hsa-miR-335-5p

microRNA set: isopeptide cross-linking via N6-(L-isoglutamyl)-L-lysine (GO:0018153)
